Organism: Mus musculus
Source: Gene Ontology annotations
Aspect: molecular function
Evidence codes: ISO sequence orthology

Genes annotated directly (1):
- Dbn1 (drebrin 1): enables, ISO

GO term: cytoskeletal motor inhibitor activity
Binds to and stops, prevents, or reduces the activity of a motor protein.
Identifier: GO:0140661
Parent terms: is a cytoskeletal motor regulator activity; is a molecular function inhibitor activity
